# carotenemia

Organism: Mus musculus
Source: Alliance of Genome Resources disease annotations
Evidence codes: IEA electronic annotation

An acquired metabolic disease that is characterized by yellow-orange skin pigmentation due to high levels of carotene in blood.

Associated genes (1):
- Bco1 (beta-carotene oxygenase 1): implicated via orthology, IEA based on BCO1 (Hsa)

Identifier: DOID:9969
Synonyms: hypercarotinemia
Parent terms: is a acquired metabolic disease
